hsa-miR-552
Homo sapiens, Harmonizome dataset TargetScan Predicted Nonconserved microRNA Targets

microRNA 552. microRNAs (miRNAs) are short (20-24 nt) non-coding RNAs that are involved in post-transcriptional regulation of gene expression in multicellular organisms by affecting both the stability and translation of mRNAs. miRNAs are transcribed by RNA polymerase II as part of capped and polyadenylated primary transcripts (pri-miRNAs) that can be either protein-coding or non-coding. The primary transcript is cleaved by the Drosha ribonuclease III enzyme to produce an approximately 70-nt stem-loop precursor miRNA (pre-miRNA), which is further cleaved by the cytoplasmic Dicer ribonuclease to generate the mature miRNA and antisense miRNA star (miRNA*) products. The mature miRNA is incorporated into a RNA-induced silencing complex (RISC), which recognizes target mRNAs through imperfect base pairing with the miRNA and most commonly results in translational inhibition or destabilization of the target mRNA. The RefSeq represents the predicted microRNA stem-loop. [provided by RefSeq, Sep 2009] (NCBI Entrez Gene Database, 693137)

Link: http://www.targetscan.org/cgi-bin/targetscan/vert_70/targetscan.cgi?mirg=hsa-miR-552
Set type: microRNA
Association: target gene-microRNA associations predicted using nonconserved miRNA seed sequences
Measurement: association by computational motif search

Genes (533):
MUC17, STK26, RBM27, PAGR1, INSM2, ATPSCKMT, DACT1, PCDH10, RPL13A, TSC22D1, C8orf34, RPGRIP1L, IGFL2, MPRIP, HNRNPK, MTPAP, SUCLA2, CXADR, HCLS1, CFAP44, SEMA6D, PPHLN1, SPRTN, PTPN4, HYPK,
CSKMT, SEMA4G, NTS, ZNF480, KIF13B, GLE1, DDX52, C9orf40, PRDM1, POM121, COBL, FAM50B, N4BP1, EVA1C, TRAPPC6B, HPSE2, BICC1, ACADSB, PCDH15, ABCC3, BEND2, WDR46, C19orf12, DNPEP, RBM14,
PRMT8, POLD3, TTC31, KLK6, DTWD1, WDHD1, CASP6, EFCAB5, PDRG1, CLEC1A, EEF1A1, ZNF714, TTF1, CACNB2, HMG20A, SGO2, GABRA3, AMACR, OASL, ERBB3, PIBF1, WDFY2, FRMD1, RIDA, TBC1D3,
GLUD1, RAX, CFLAR, ILDR1, MANEAL, GTF2A2, DNAJB14, KRTAP12-3, TRIP6, NEK6, RNF213, PTGS2, STAM, UBE2J1, SEC14L2, MTF2, RNF20, CCNL2, MGP, CERK, LDLRAD3, TBC1D3H, PCDH11X, SIM2, ADORA2B,
CCDC47, COL23A1, ESR1, ASPRV1, SMG1, PLAT, TMEM217, DNAH12, FUCA2, RTL10, KREMEN1, MCUR1, ZNF800, FKTN, GTF2H2, JHY, ERN2, ASAH1, PNMA1, SLU7, FBLN5, FNDC4, TSPYL5, TIRAP, SLC8A3,
UBQLN1, ASB4, LYG1, ZNF577, FAH, FKBP15, GGT6, PIGT, HOOK1, TCEAL6, TOMM22, RIC8B, SLC35D3, ZNF320, XG, RPL28, PRR11, RUSC1, QRSL1, HSCB, CYREN, SLITRK4, ZG16, PILRA, PLGLB1,
MED15, DRAM2, PLGLB2, MOG, ARSK, MMUT, FOXC1, APOBEC3D, MKRN2OS, TMPRSS7, ATP5MF-PTCD1, ANO7, KRTAP12-2, PTCD1, CREB1, STMN3, SCIN, KRTAP12-1, ZBED10P, SGO1, M1AP, DST, SDHAF3, P3H4, ENY2,
MRPS18B, DOP1B, LINC01588, CCN3, AKAP1, LETMD1, CAV1, CYP4A11, POLR2L, ALDH1B1, IL10, PARP14, VSTM4, SKI, PABIR3, GRSF1, USP49, GCSAML, NAA40, DCAF16, ANKRD45, CACYBP, MTMR3, MBNL2, FAM153B,
AARS2, CENPL, DTX3, IMMT, SCML2, PERP, GTF2H2C, PSMD13, RGS3, FANCD2, QPCTL, SHPK, ZNF430, TAF1L, ABHD11, FBXO27, CD84, ZNF292, GDPD5, ATG10, ZNF44, GPR173, USP54, MCMDC2, METTL2A,
MRPL30, MBOAT2, NLGN1, FBXL13, ZNF850, MTAP, HAUS2, ZNF546, SIRPB2, BTF3L4, CXorf38, NWD1, SSTR2, TMEM119, FARP1, ZNF74, TIFA, PIWIL2, ZSCAN31, PLEKHA5, TTLL3, ALKBH4, ZNF696, PPARD, FGFR2,
ASF1A, ARFIP2, ARPC4-TTLL3, BUD23, SMAD4, ZNF48, CAMK1D, DZIP1, SMIM14, SLC35E1, CASD1, EIF3J, CYP7B1, WNT7B, TMEM267, SLC36A1, SLAMF6, SLA2, ZNF250, HUNK, SPEN, RSL1D1, IFNAR1, FAHD1, UBXN7,
MRPS16, ZNF766, TLE1, MAGEB10, KCNN1, MTFR1, COL1A2, ZNF667, CCDC121, NDUFA11, ATP5PB, NKIRAS1, ABRAXAS1, LINC02908, PLA2G4F, CLMP, CDC42EP2, DENND2C, FKBP14, WARS1, ABCF2, YBX1, ZNF674, GINS4, KLHL27,
IQCC, TRIP13, MCM4, C21orf91, ARL16, TRPS1, IL4R, NPPA, MTG2, NPTXR, C2orf15, QPRT, VSIG10, SANBR, ETFRF1, POGK, PNPLA1, FUT2, BLOC1S6, EMILIN2, CLDN19, TUBGCP4, TSR1, YARS2, NIPAL1,
APOC4, MRAS, ZNF426, POLR2C, MEX3A, DMBX1, SLC75A1, LRRC18, ABCB5, COA8, DCLRE1C, WWC3, SNRNP27, SPN, PSCA, MTHFR, REL, SUGP2, PRXL2A, TP53INP1, FUT6, HACD3, NANOS1, HSFY2, LILRA6,
TSPAN15, MSANTD1, RUNDC1, FAR2, ARGLU1, TMEM18, KCTD2, HM13, KLB, OGDHL, HSFY1, SLC19A3, MRPS35, ZNF565, GRTP1, FNDC10, METTL2B, KCTD7, MRI1, L1TD1, PPM1B, FXR1, ZNF257, GALNT7, SGTB,
TRPM8, TRPM3, LLPH, EHHADH, TMEM108, GJC1, ZDHHC7, ATG4C, XPO4, LRRC2, KBTBD11, SACK1A, CD34, PIGX, KCMF1, NRIP2, SLC25A33, MAT1A, EBI3, DDX51, FBXL17, MARVELD3, LGSN, DMC1, TIPE3,
ADGRV1, ERRFI1, RNASE4, CLRN1, ITGAL, BCLAF3, RBBP5, TAF9B, BNIP3L, PLIN3, LAMP2, MATN3, DNAJC22, CYP20A1, OPA3, MPV17L2, ZNF761, SWAP70, ANKRD27, PDCD7, THAP9, TPT1, MECR, MTREX, PHF8,
PRKN, ISG20L2, FBXL22, PECR, PPIL2, IDE, KRTAP5-10, P4HB, DCAF11, HELZ2, SLC30A9, SLC30A4, HLA-E, ZNF22-AS1, TSEN34, TNFSF10, TAF1, ICA1L, PTAFR, PACSIN2, AARD, ZIM3, WIPF3, FNDC3A, TMBIM4,
HSPA2, ADORA3, RAB4B, JAK1, PRKAG1, PROSER1, MOBP, DHRS12, WWC2, DNAJB7, SLFN13, TTF2, TTPA, MCU, PIPOX, CYP4F12, TBL1X, ZNF8, CCR6, FLJ44635, SDC1, MYO10, TSPAN14, NIN, ERVV-1,
LAMA4, SLC17A5, SPRR2E, ELOVL7, EIF2S2, TMEM87A, FOXP1, SMARCD1, CMKLR2, SRC, RPS6KB1, ZNF623, RIMS2, NAA16, PLPP2, MDFIC, TM7SF3, AP3M1, MRPS25, ATRNL1, MAP3K20, MRPL4, SIRT5, URB1, P2RX6,
SMYD4, PNPT1, TLE5, ZNF211, POU3F2, MCTP1, RIPOR2, CHMP4C, NCAPH, KRTAP6-3, TMEM132B, PHACTR2, C11orf52, NWD2, CENPF, REG1B, RASSF8, CRELD1, TCF19, SINHCAF, MCOLN2, ABHD12B, LEMD1, LRBA, BCAP29,
SACM1L, CYP7A1, NMT2, AKR7L, COQ10B, IFITM1, GPRASP3, ORC3
